Organism: Xenopus tropicalis
Source: Alliance of Genome Resources disease annotations
Evidence codes: IEA electronic annotation

Associated genes (18):
- adar (adenosine deaminase, RNA-specific): marker via orthology, IEA based on ADAR (Hsa)
- csf1r (colony stimulating factor 1 receptor): marker via orthology, IEA based on CSF1R (Hsa)
- timp2 (TIMP metallopeptidase inhibitor 2): marker via orthology, IEA based on TIMP2 (Hsa)
- fosl1 (FOS-like antigen 1): marker via orthology, IEA based on FOSL1 (Hsa)
- fos (FBJ murine osteosarcoma viral oncogene homolog): marker via orthology, IEA based on FOS (Hsa)
- brip1 (BRCA1 interacting DNA helicase 1): marker via orthology, IEA based on BRIP1 (Hsa)
- foxp3 (forkhead box P3): marker via orthology, IEA based on FOXP3 (Hsa)
- tnfrsf4 (TNF receptor superfamily member 4): marker via orthology, IEA based on TNFRSF4 (Hsa)
- tymp (thymidine phosphorylase): marker via orthology, IEA based on TYMP (Hsa)
- fgf7 (fibroblast growth factor 7): marker via orthology, IEA based on FGF7 (Hsa)
- smad3 (SMAD family member 3): marker via orthology, IEA based on SMAD3 (Hsa)
- fgfr3 (fibroblast growth factor receptor 3 (achondroplasia, thanatophoric dwarfism)): implicated via orthology, IEA based on FGFR3 (Hsa)
- cd82 (CD82 molecule): marker via orthology, IEA based on CD82 (Hsa)
- tp53 (tumor protein p53): marker via orthology, IEA based on TP53 (Hsa)
- bax (BCL2-associated X protein): marker via orthology, IEA based on BAX (Hsa)
- birc2 (baculoviral IAP repeat containing 2): marker via orthology, IEA based on BIRC2 (Hsa)
- tmbim6 (transmembrane BAX inhibitor motif containing 6): marker via orthology, IEA based on TMBIM6 (Hsa)
- pdpn (podoplanin): marker via orthology, IEA based on PDPN (Hsa)

Disease: cervical squamous cell carcinoma
A cervix carcinoma that has material basis in squamous cells of the cervix.
Identifier: DOID:3744
Synonyms: squamous cell carcinoma of cervix; squamous cell carcinoma of the cervix uteri
Parent terms: is a squamous cell carcinoma; is a cervix carcinoma
